CREM (cAMP responsive element modulator) (part 2 of 6)
Homo sapiens, GTRD 20.06

Method: at least one ChIP-seq meta-cluster of the factor in the promoter, -1000 to +100 bp from the transcription start site

Bound genes, continued:
CDT1, CDV3, CDYL, CDYL-AS1, CDYL2, CEACAM7, CEBPA, CEBPA-DT, CEBPB, CEBPB-AS1, CEBPD, CEBPZ, CECR2, CELA2A, CELF1, CELF2, CELF2-AS2, CELF3, CELF4, CELF6, CELSR3, CEMIP2, CEMP1, CENATAC, CEND1,
CENPA, CENPB, CENPBD1P, CENPE, CENPF, CENPH, CENPI, CENPK, CENPL, CENPM, CENPN, CENPO, CENPP, CENPQ, CENPS, CENPS-CORT, CENPT, CENPU, CENPW, CENPX, CEP104, CEP112, CEP120, CEP128, CEP131,
CEP135, CEP15, CEP152, CEP162, CEP164, CEP170, CEP170B, CEP19, CEP192, CEP192P1, CEP20, CEP250, CEP290, CEP295, CEP295NL, CEP350, CEP41, CEP43, CEP44, CEP55, CEP57, CEP57L1, CEP63, CEP68, CEP70,
CEP72, CEP76, CEP78, CEP83, CEP83-DT, CEP85, CEP85L, CEP89, CEP95, CEP97, CEPT1, CERCAM, CERS1, CERS2, CERS4, CERS6, CERT1, CES1, CES2, CES3, CETN2, CETN3, CETN3-AS1, CFAP119, CFAP161,
CFAP184, CFAP20, CFAP206, CFAP20DC, CFAP210, CFAP251, CFAP263, CFAP276, CFAP298, CFAP298-TCP10L, CFAP36, CFAP410, CFAP418, CFAP43, CFAP52, CFAP54, CFAP57, CFAP58, CFAP58-DT, CFAP61, CFAP65, CFAP68, CFAP69, CFAP69P1, CFAP74,
CFAP91, CFAP95, CFAP95-DT, CFAP96, CFAP97, CFAP99, CFB, CFDP1, CFL1, CFL1P1, CFL1P8, CFL2, CFLAR, CFLAR-AS1, CFP, CGA, CGB1, CGB2, CGB7, CGGBP1, CGN, CGRRF1, CHAC1, CHAC2, CHAF1A,
CHAF1B, CHAMP1, CHCHD10, CHCHD2, CHCHD2P1, CHCHD3, CHCHD4, CHCHD5, CHCHD6, CHCHD7, CHCT1, CHD1, CHD1L, CHD2, CHD4, CHD6, CHD7, CHD8, CHD9, CHEK1, CHEK2, CHERP, CHFR, CHGA, CHGB,
CHIC1, CHIC2, CHID1, CHILL1, CHIT1, CHKA, CHKB, CHKB-DT, CHLSN, CHM, CHML, CHMP1A, CHMP1B, CHMP2A, CHMP2B, CHMP3, CHMP4A, CHMP4B, CHMP5, CHMP7, CHN2, CHORDC1, CHP1, CHPF, CHPF2,
CHPT1, CHRAC1, CHRD, CHRDL2, CHRNA2, CHRNA4, CHRNB1, CHRNE, CHROMR, CHST11, CHST12, CHST14, CHST15, CHST2, CHSY1, CHTF18, CHTF8, CHTOP, CHUK, CHURC1, CHURC1-FNTB, CIAO1, CIAO2A, CIAO2B, CIAO3,
CIAPIN1, CIB1, CIB2, CIB4, CIC, CIDECP1, CIITA, CILK1, CILP, CILP2, CIMAP1C, CIMIP6, CINP, CIP2A, CIPC, CIRBP, CIROZ, CIRSR, CISD1, CISD2, CISD3, CISH, CIT, CITED2, CITED4,
CIZ1, CKAP2, CKAP2L, CKAP5, CKB, CKLF, CKLF-CMTM1, CKMT2-AS1, CKS1B, CKS2, CLASP1, CLASP2, CLASRP, CLBA1, CLCC1, CLCF1, CLCN3, CLCN5, CLCN6, CLCN7, CLDN12, CLDN14, CLDN14-AS1, CLDN6, CLDN7,
CLDND1, CLDND1-AS1, CLDND2, CLEC16A, CLEC17A, CLEC2D, CLEC4OP, CLEC7A, CLGN, CLHC1, CLIC1, CLIC2, CLIC4, CLIC5, CLINT1, CLIP1, CLIP2, CLK1, CLK2, CLK3, CLK4, CLMP, CLN3, CLN5, CLN8,
CLN8-AS1, CLNS1A, CLOCK, CLP1, CLPB, CLPP, CLPTM1, CLPTM1L, CLPX, CLRN3, CLSPN, CLSTN1, CLSTN2, CLSTN3, CLTA, CLTB, CLTC, CLTCL1, CLU, CLUH, CLUL1, CLYBL, CMAS, CMC1, CMC2,
CMC4, CMIP, CMPK1, CMPK2, CMTM3, CMTM4, CMTM6, CMTM8, CMTR1, CMTR2, CNBD2, CNBP, CNDP2, CNEP1R1, CNGA1, CNGA4, CNIH1, CNIH2, CNIH3, CNIH4, CNN1, CNN2, CNNM2, CNNM3, CNNM4,
CNOT1, CNOT10, CNOT11, CNOT12, CNOT2, CNOT3, CNOT4, CNOT6, CNOT6L, CNOT7, CNOT8, CNOT9, CNPPD1, CNPY1, CNPY2, CNPY3, CNR1, CNST, CNTD1, CNTN2, CNTN3, CNTNAP1, CNTNAP2, CNTNAP5, CNTNAP5-DT,
CNTRL, CNTROB, COA1, COA3, COA4, COA5, COA6, COA6-AS1, COA7, COA8, COASY, COG1, COG2, COG3, COG4, COG5, COG6, COG7, COG8, COIL, COL15A1, COL18A1-AS2, COL19A1, COL1A1, COL4A5,
COL4A6, COL6A4P1, COL9A2, COL9A3, COLEC11, COLGALT1, COLQ, COMMD1, COMMD10, COMMD2, COMMD3, COMMD3-BMI1, COMMD4, COMMD5, COMMD6, COMMD7, COMMD8, COMMD9, COMT, COP1, COPA, COPB1, COPB2, COPB2-DT, COPE,
COPG1, COPG2, COPS2, COPS3, COPS4, COPS5, COPS6, COPS7A, COPS7B, COPS8, COPS8-DT, COPS9, COPZ1, COQ10A, COQ10B, COQ2, COQ3, COQ4, COQ5, COQ6, COQ7, COQ7-DT, COQ8A, COQ8B, COQ9,
CORO1A, CORO1B, CORO1C, CORO2A, CORO6, CORO7, CORO7-PAM16, COTL1, COX10, COX10-DT, COX14, COX15, COX16, COX17, COX18, COX19, COX20, COX4I1, COX5A, COX5B, COX6A1, COX6B1, COX6C, COX6CP7, COX7A2,
COX7A2L, COX7B, COX7C, COX7CP3, COX8A, COXFA4, COXFA4L2, COXFA4L3, CP, CPA5, CPAMD8, CPAP, CPB2, CPB2-AS1, CPD, CPEB1, CPEB1-AS1, CPEB2, CPEB2-DT, CPEB3, CPEB4, CPED1, CPLANE2, CPLX1, CPLX2,
CPLX3, CPNE1, CPNE2, CPNE5, CPNE7, CPNE8, CPOX, CPPED1, CPQ, CPS1, CPSF1, CPSF2, CPSF3, CPSF4, CPSF6, CPSF7, CPT1A, CPT1C, CPT2, CPTP, CPXM1, CPZ, CR1L, CR2, CR559946.1,
CRABP2, CRADD, CRAMP1, CRAT, CRBN, CRCP, CREB1, CREB3, CREB3L1, CREB3L2, CREB3L3, CREB3L4, CREB5, CREBBP, CREBL2, CREBRF, CREBZF, CREG1, CRELD1, CRELD2, CREM, CRIP1, CRIPT, CRK, CRKL,
CRLF1, CRLF2, CRLF3, CRLS1, CRNKL1, CROCCP2, CROCCP3, CROT, CRPPA-AS1, CRTC2, CRTC3, CRY1, CRY2, CRYBA2, CRYBB2P1, CRYBG1, CRYBG3, CRYL1, CRYM, CRYZ, CRYZL1, CS, CSAD, CSAG1, CSAG4,
CSDE1, CSE1L, CSE1L-DT, CSF1, CSF2RB, CSF2RBP1, CSGALNACT1-AS1, CSGALNACT2, CSGALNACT2-DT, CSHL1, CSK, CSKMT, CSMD1, CSNK1A1, CSNK1D, CSNK1E, CSNK1G1, CSNK1G2, CSNK1G3, CSNK2A1, CSNK2A2, CSNK2B, CSPP1, CSRNP1, CSRNP2,
CSRP1, CSRP1-AS1, CST3, CSTB, CSTF1, CSTF2, CSTF2T, CSTF3, CSTF3-DT, CSTPP1, CT45A1, CT55, CT70, CTB-1I21.1, CTB-30L5.1, CTBP1, CTBP1-DT, CTBP2, CTBS, CTC1, CTCF, CTDNEP1, CTDP1, CTDP1-DT, CTDSP1,
CTDSP2, CTDSPL2, CTH, CTIF, CTNNA1, CTNNA1-AS1, CTNNAL1, CTNNB1, CTNNBIP1, CTNNBL1, CTNND1, CTNS, CTPS1, CTR9, CTRB1, CTSA, CTSB, CTSC, CTSD, CTSE, CTSF, CTSH, CTSV, CTSZ, CTTN,
CTTNBP2, CTTNBP2NL, CTU1, CTU2, CUEDC1, CUEDC2, CUL2, CUL4A, CUL4B, CUL5, CUL7, CUL9, CUTA, CUX1, CWC15, CWC22, CWC25, CWC27, CWF19L1, CWF19L2, CXADR, CXCL11, CXCL16, CXCL2, CXCL3,
CXCL8, CXCR3, CXorf38, CXorf58, CXXC1, CXXC4, CXXC4-AS1, CXXC5, CYB561, CYB561A3, CYB561D2, CYB5A, CYB5B, CYB5D1, CYB5D2, CYB5R2, CYB5R4, CYB5R5, CYBA, CYBC1, CYC1, CYCS, CYGB, CYLD, CYMP-AS1,
CYP19A1, CYP1A1, CYP1B1, CYP1B1-AS1, CYP20A1, CYP26A1, CYP27A1, CYP2R1, CYP3A43, CYP3A5, CYP3A7, CYP46A1, CYP4F12, CYP4F3, CYP4V2, CYP51A1, CYP51A1-AS1, CYP7A1, CYREN, CYRIA, CYRIB, CYSRT1, CYSTM1, CYTH1, CYTH2,
CYTH4, CYTIP, CZIB, CZIB-DT, DAAM1, DAAM2, DAB1, DAB2, DACT1, DACT3, DACT3-AS1, DAD1, DAG1, DAGLA, DAGLB, DALRD3, DANCR, DAP, DAP3, DAPK1, DAPK2, DAPK3, DAPP1, DARS1, DARS1-AS1,
DARS2, DAXX, DAZAP1, DAZAP2, DBF4, DBF4B, DBI, DBIL5P, DBN1, DBNL, DBP, DBT, DCAF1, DCAF11, DCAF12, DCAF13, DCAF15, DCAF16, DCAF17, DCAF4, DCAF4L2, DCAF5, DCAF6, DCAF7, DCAF8,
DCAKD, DCBLD1, DCBLD2, DCDC1, DCK, DCLRE1A, DCLRE1C, DCP1A, DCP1B, DCPH1, DCTD, DCTN1, DCTN2, DCTN3, DCTN4, DCTN5, DCTN6, DCTN6-DT, DCTPP1, DCUN1D2, DCUN1D3, DCUN1D4, DCUN1D5, DCXR, DCXR-DT,
DDA1, DDB1, DDB2, DDHD1, DDHD1-DT, DDHD2, DDI2, DDIAS, DDIT3, DDIT4, DDR1, DDR2, DDX1, DDX10, DDX11, DDX11-AS1, DDX11L10, DDX11L5, DDX17, DDX18, DDX19A, DDX19A-DT, DDX19B, DDX20, DDX21,
DDX23, DDX24, DDX25, DDX27, DDX31, DDX39A, DDX3X, DDX3Y, DDX41, DDX42, DDX46, DDX47, DDX49, DDX5, DDX50, DDX51, DDX52, DDX53, DDX54, DDX55, DDX56, DDX59, DDX59-AS1, DDX6, DDX60L,
DEAF1, DECR1, DECR2, DEDD2, DEF6, DEF8, DEFB121, DEFB133, DEK, DELE1, DENND10, DENND1A, DENND1B, DENND1C, DENND2B, DENND2C, DENND3, DENND3-AS1, DENND4A, DENND4B, DENND4C, DENND5A, DENND5B, DENND5B-AS1, DENND6A,
DENND6A-DT, DENND6B, DENR, DEPDC1, DEPDC1B, DEPDC4, DEPDC5, DEPP1, DEPTOR, DERL1, DERL2, DERL3, DESI1, DESI2, DET1, DEUP1, DEXI, DFFA, DFFB, DGAT1, DGAT2, DGAT2-DT, DGCR10, DGCR2, DGCR6L,
DGCR8, DGKA, DGKD, DGKE, DGKG, DGKH, DGKI, DGKQ, DGKZ, DGLUCY, DGUOK, DHCR7, DHCR7-DT, DHDDS, DHFR2, DHODH, DHPS, DHRS1, DHRS12, DHRS13, DHRS4-AS1, DHRS4L2, DHRS7, DHRS7B, DHRS9,
DHTKD1, DHX15, DHX16, DHX29, DHX30, DHX32, DHX33, DHX34, DHX35, DHX36, DHX37, DHX38, DHX40, DHX57, DHX58, DHX8, DHX9, DIABLO, DIAPH1, DIAPH1-AS1, DIAPH3, DICER1, DICER1-AS1, DIDO1, DIMT1,
DIO2, DIP2A, DIP2B, DIP2C-AS1, DIP2C-AS2, DIPK1A, DIPK2A, DIS3, DIS3L, DIS3L-AS1, DIS3L2, DISC1, DISP2, DIXDC1, DKFZP434A062, DKK1, DKKL1, DLAT, DLC1, DLD, DLEU2, DLG2, DLG3, DLG4, DLG5,
DLGAP1-AS6, DLGAP4, DLGAP4-AS1, DLGAP5, DLL1, DLL4, DLST, DLX1, DLX2, DLX2-DT, DLX4, DLX6, DMAC2, DMAC2L, DMAP1, DMC1, DMGDH, DMKN, DMPK, DMTF1, DMTF1-AS1, DMTN, DMWD, DMXL1, DMXL2,
DNA2, DNAAF1, DNAAF10, DNAAF11, DNAAF19, DNAAF2, DNAAF3, DNAAF3-AS1, DNAAF5, DNAAF6, DNAAF8, DNAAF9, DNAH1, DNAH14, DNAH2, DNAH6, DNAH7, DNAI1, DNAI3, DNAI4, DNAI7, DNAJA1, DNAJA2, DNAJA2-DT, DNAJA3,
DNAJB1, DNAJB11, DNAJB12, DNAJB13, DNAJB14, DNAJB2, DNAJB3, DNAJB4, DNAJB5, DNAJB5-DT, DNAJB6, DNAJB8, DNAJB9, DNAJC1, DNAJC10, DNAJC11, DNAJC12, DNAJC14, DNAJC16, DNAJC17, DNAJC18, DNAJC19, DNAJC2, DNAJC21, DNAJC24,
DNAJC25, DNAJC25-GNG10, DNAJC27, DNAJC27-AS1, DNAJC28, DNAJC3, DNAJC3-DT, DNAJC30, DNAJC4, DNAJC5, DNAJC5G, DNAJC6, DNAJC7, DNAJC8, DNAJC9, DNAJC9-AS1, DNAL1, DNAL4, DNASE1, DNASE1L1, DNASE1L3, DNASE2, DNER, DNHD1, DNLZ,
DNM1, DNM1L, DNM2, DNMBP, DNMBP-AS1, DNMT1, DNMT3A, DNMT3B, DNPEP, DNPEP-AS1, DNPH1, DNTTIP1, DNTTIP2, DOC2A, DOCK10, DOCK11, DOCK2, DOCK4, DOCK6, DOCK8, DOCK9, DOHH, DOK1, DOK2, DOK3,
DOK4, DOLK, DOLPP1, DONSON, DOP1A, DORIP1, DOT1L, DPAGT1, DPCD, DPEP2NB, DPF1, DPH1, DPH2, DPH3, DPH5, DPH5-DT, DPH6, DPH6-DT, DPH7, DPM1, DPM2, DPM3, DPP3, DPP6, DPP7,
DPP8, DPP9, DPY19L1, DPY19L2, DPY19L3, DPY19L3-DT, DPY19L4, DPY30, DPYSL2, DQX1, DR1, DRAM2, DRAP1, DRC12, DRC2, DRC3, DRC4, DRC5, DRC7, DRC8, DRC9, DRD2, DRG1, DRG2, DROSHA,
DSCAML1, DSCC1, DSCR4, DSCR8, DSCR9, DSE, DSEL-AS1, DSG1-AS1, DSG2, DSN1, DSP, DSP-AS1, DST, DSTN, DSTYK, DTD1, DTD2, DTHD1, DTL, DTNA, DTNB, DTWD1, DTWD2, DTX4, DTYMK,
DUS1L, DUS2, DUS3L, DUS4L, DUSP1, DUSP10, DUSP11, DUSP12, DUSP13B, DUSP14, DUSP16, DUSP19, DUSP2, DUSP21, DUSP22, DUSP23, DUSP28, DUSP3, DUSP4, DUSP5, DUSP8, DUT, DUT-AS1, DVL1, DXO,
DYM, DYNC1H1, DYNC1I1, DYNC1I2, DYNC1LI2, DYNC1LI2-DT, DYNC2H1, DYNC2I1, DYNC2I2, DYNC2LI1, DYNLL1, DYNLL2-DT, DYNLRB1, DYNLRB2, DYNLT1, DYNLT2, DYNLT2B, DYNLT3, DYRK1A, DYRK2, DYRK3, DYRK4, DYSF, DZANK1, DZIP3,
E2F1, E2F2, E2F3, E2F4, E2F5, E2F6, E2F7, E2F8, E4F1, EAF1, EAF2, EAPP, EARS2, EBAG9, EBF1, EBF2, EBF4, EBLN3P, EBNA1BP2, EBP, EBPL, ECD, ECE1, ECE2, ECH1,
ECHDC1, ECHDC2, ECI1, ECI2, ECI2-DT, ECM2, ECPAS, ECSIT, ECT2, EDARADD, EDC3, EDC4, EDEM1, EDEM2, EDEM3, EDF1, EDN1, EDRF1, EDRF1-DT, EEA1, EED, EEF1A1, EEF1A1P23, EEF1A1P4, EEF1AKMT1,
EEF1AKMT2, EEF1AKMT3, EEF1B2, EEF1D, EEF1E1, EEF1G, EEF2, EEF2K, EEF2KMT, EEFSEC, EEIG1, EEIG2, EEPD1, EFCAB10, EFCAB11, EFCAB12, EFCAB13, EFCAB14, EFCAB14-AS1, EFCAB6, EFCAB6-DT, EFCAB7, EFEMP2, EFHB, EFHC1,
EFHC2, EFHD1, EFHD2, EFL1, EFNA1, EFNA3, EFNA4, EFNA4-EFNA3, EFNA5, EFNB2, EFR3A, EFTUD2, EGFL7, EGLN1, EGLN2, EGLN3, EGR1, EGR2, EGR3, EGR4, EHBP1, EHBP1L1, EHD1, EHD3, EHD4,
EHF, EHHADH, EHMT1, EHMT2, EI24, EID1, EID2, EID2B, EID3, EIF1, EIF1AD, EIF1AX, EIF1AY, EIF1B, EIF2A, EIF2AK1, EIF2AK3, EIF2AK3-DT, EIF2AK4, EIF2B1, EIF2B2, EIF2B3, EIF2B4, EIF2B5, EIF2D,
EIF2S1, EIF2S2, EIF2S3, EIF3A, EIF3B, EIF3D, EIF3E, EIF3F, EIF3G, EIF3H, EIF3I, EIF3J, EIF3J-DT, EIF3K, EIF3L, EIF3LP3, EIF3M, EIF4A1, EIF4A2, EIF4A3, EIF4B, EIF4E, EIF4E1B, EIF4E2, EIF4EBP1,
EIF4EBP2, EIF4EBP3, EIF4ENIF1, EIF4G1, EIF4G2, EIF4H, EIF5, EIF5A, EIF5A2, EIF5B, EIF6, EIPR1, ELAC1, ELAC2, ELAPOR1, ELAPOR2, ELAVL1, ELF1, ELF2, ELF3, ELF4, ELFN1-AS1, ELK1, ELK3, ELK4,
ELL, ELL2, ELL3, ELMO1, ELMO2, ELMOD2, ELMOD3, ELN, ELN-AS1, ELOA, ELOA-AS1, ELOB, ELOC, ELOF1, ELOVL2, ELOVL2-AS1, ELOVL3, ELOVL5, ELOVL6, ELOVL7, ELP1, ELP2, ELP3, ELP4, ELP5,
ELP6, EMB, EMC1, EMC1-AS1, EMC10, EMC2, EMC3, EMC4, EMC6, EMC7, EMC8, EMC9, EMD, EME1, EME2, EMG1, EMG1-1, EML2, EML2-AS1, EML3, EML4, EML6, EMP2, EMP3, EMSY,
EMSY-DT, EMX1, EMX2, EMX2OS, EN1, ENAH, ENAM, ENDOD1, ENDOG, ENDOV, ENGASE, ENKD1, ENKUR, ENO1, ENO1-AS1, ENO3, ENOPH1, ENOSF1, ENOX2, ENPP3, ENPP7, ENSA, ENSG00000004866, ENSG00000063587, ENSG00000064489,
ENSG00000100101, ENSG00000103472, ENSG00000103832, ENSG00000105793, ENSG00000105889, ENSG00000111850, ENSG00000115239, ENSG00000116957, ENSG00000119812, ENSG00000120341, ENSG00000120709, ENSG00000122043, ENSG00000124224, ENSG00000124593, ENSG00000130703, ENSG00000132204, ENSG00000132832, ENSG00000133961, ENSG00000137843, ENSG00000139323, ENSG00000140650, ENSG00000141858, ENSG00000141979, ENSG00000142539, ENSG00000144455,
ENSG00000144785, ENSG00000145391, ENSG00000145979, ENSG00000146147, ENSG00000148362, ENSG00000149557, ENSG00000150526, ENSG00000151067, ENSG00000151327, ENSG00000152926, ENSG00000154874, ENSG00000156273, ENSG00000158169, ENSG00000158747, ENSG00000159216, ENSG00000159239, ENSG00000163156, ENSG00000163602, ENSG00000164053, ENSG00000164393, ENSG00000165121, ENSG00000166272, ENSG00000166848, ENSG00000167774, ENSG00000167807,
ENSG00000168852, ENSG00000169084, ENSG00000169093, ENSG00000170919, ENSG00000171570, ENSG00000172014, ENSG00000173366, ENSG00000174840, ENSG00000175170, ENSG00000175779, ENSG00000176124, ENSG00000176222, ENSG00000176700, ENSG00000176882, ENSG00000176912, ENSG00000176933, ENSG00000177337, ENSG00000177418, ENSG00000178082, ENSG00000178636, ENSG00000178836, ENSG00000178882, ENSG00000179101, ENSG00000180385, ENSG00000181135,
ENSG00000181222, ENSG00000182621, ENSG00000182814, ENSG00000182912, ENSG00000184220, ENSG00000185168, ENSG00000186184, ENSG00000186301, ENSG00000186448, ENSG00000186854, ENSG00000187172, ENSG00000187534, ENSG00000188002, ENSG00000188086, ENSG00000188185, ENSG00000188223, ENSG00000196096, ENSG00000196295, ENSG00000196301, ENSG00000196605, ENSG00000196741, ENSG00000196951, ENSG00000197099, ENSG00000197182, ENSG00000197536,
ENSG00000197912, ENSG00000197943, ENSG00000198106, ENSG00000198211, ENSG00000198948, ENSG00000200084, ENSG00000201628, ENSG00000202360, ENSG00000203321, ENSG00000203441, ENSG00000203497, ENSG00000203546, ENSG00000203709, ENSG00000203761, ENSG00000203804, ENSG00000204055, ENSG00000204060, ENSG00000204685, ENSG00000204709, ENSG00000205464, ENSG00000205534, ENSG00000205794, ENSG00000205822, ENSG00000205971, ENSG00000205976,
ENSG00000206145, ENSG00000206417, ENSG00000206549, ENSG00000206828, ENSG00000212127, ENSG00000213160, ENSG00000213172, ENSG00000213204, ENSG00000213478, ENSG00000213783, ENSG00000213888, ENSG00000213904, ENSG00000213946, ENSG00000213999, ENSG00000214045, ENSG00000214106, ENSG00000214145, ENSG00000214265, ENSG00000214347, ENSG00000214369, ENSG00000214439, ENSG00000214533, ENSG00000214534, ENSG00000214646, ENSG00000214772,
ENSG00000214796, ENSG00000214826, ENSG00000214900, ENSG00000215067, ENSG00000215110, ENSG00000215146, ENSG00000215154, ENSG00000215158, ENSG00000215237, ENSG00000215447, ENSG00000215483, ENSG00000215790, ENSG00000215878, ENSG00000216331, ENSG00000216621, ENSG00000216775, ENSG00000217495, ENSG00000217643, ENSG00000217746, ENSG00000217801, ENSG00000217825, ENSG00000218018, ENSG00000218027, ENSG00000218363, ENSG00000218617,
ENSG00000219487, ENSG00000220347, ENSG00000220412, ENSG00000220804, ENSG00000221990, ENSG00000222438, ENSG00000223282, ENSG00000223398, ENSG00000223473, ENSG00000223478, ENSG00000223508, ENSG00000223546, ENSG00000223605, ENSG00000223635, ENSG00000223653, ENSG00000223725, ENSG00000223734, ENSG00000223745, ENSG00000223768, ENSG00000223797, ENSG00000223910, ENSG00000224043, ENSG00000224063, ENSG00000224086, ENSG00000224093,
ENSG00000224157, ENSG00000224220, ENSG00000224311, ENSG00000224321, ENSG00000224358, ENSG00000224441, ENSG00000224467, ENSG00000224505, ENSG00000224565, ENSG00000224579, ENSG00000224614, ENSG00000224616, ENSG00000224647, ENSG00000224786, ENSG00000224886, ENSG00000224897, ENSG00000224916, ENSG00000224988, ENSG00000225046, ENSG00000225055, ENSG00000225138, ENSG00000225173, ENSG00000225205, ENSG00000225226, ENSG00000225259,
ENSG00000225297, ENSG00000225446, ENSG00000225506, ENSG00000225511, ENSG00000225513, ENSG00000225650, ENSG00000225727, ENSG00000225741, ENSG00000225760, ENSG00000225806, ENSG00000225850, ENSG00000225880, ENSG00000225885, ENSG00000225914, ENSG00000225969, ENSG00000225975, ENSG00000225979, ENSG00000225981, ENSG00000226074, ENSG00000226200, ENSG00000226242, ENSG00000226419, ENSG00000226435, ENSG00000226441, ENSG00000226510,
ENSG00000226553, ENSG00000226580, ENSG00000226604, ENSG00000226659, ENSG00000226747, ENSG00000226756, ENSG00000226803, ENSG00000226819, ENSG00000226822, ENSG00000226864, ENSG00000226933, ENSG00000226942, ENSG00000226944, ENSG00000226964, ENSG00000227036, ENSG00000227110, ENSG00000227141, ENSG00000227198, ENSG00000227271, ENSG00000227295, ENSG00000227398, ENSG00000227482, ENSG00000227486, ENSG00000227492, ENSG00000227508,
ENSG00000227540, ENSG00000227543, ENSG00000227589, ENSG00000227634, ENSG00000227671, ENSG00000227702, ENSG00000227706, ENSG00000227710, ENSG00000227755, ENSG00000227775, ENSG00000227790, ENSG00000227813, ENSG00000227907, ENSG00000227910, ENSG00000227925, ENSG00000228015, ENSG00000228043, ENSG00000228111, ENSG00000228144, ENSG00000228175, ENSG00000228201, ENSG00000228242, ENSG00000228265, ENSG00000228274, ENSG00000228288,
ENSG00000228293, ENSG00000228323, ENSG00000228327, ENSG00000228350, ENSG00000228393, ENSG00000228404, ENSG00000228432, ENSG00000228543, ENSG00000228547, ENSG00000228616, ENSG00000228624, ENSG00000228639, ENSG00000228667, ENSG00000228709, ENSG00000228737, ENSG00000228782, ENSG00000228791, ENSG00000228801, ENSG00000228823, ENSG00000228839, ENSG00000228903, ENSG00000228917, ENSG00000228933, ENSG00000229097, ENSG00000229143,
ENSG00000229167, ENSG00000229228, ENSG00000229291, ENSG00000229421, ENSG00000229473, ENSG00000229498, ENSG00000229539, ENSG00000229666, ENSG00000229766, ENSG00000229862, ENSG00000229947, ENSG00000229970, ENSG00000229988, ENSG00000230124, ENSG00000230155, ENSG00000230185, ENSG00000230216, ENSG00000230258, ENSG00000230284, ENSG00000230337, ENSG00000230385, ENSG00000230400, ENSG00000230427, ENSG00000230428, ENSG00000230438,
ENSG00000230521, ENSG00000230530, ENSG00000230555, ENSG00000230641, ENSG00000230647, ENSG00000230658, ENSG00000230695, ENSG00000230731, ENSG00000230789, ENSG00000230866, ENSG00000230899, ENSG00000230910, ENSG00000230952, ENSG00000230955, ENSG00000231154, ENSG00000231160, ENSG00000231170, ENSG00000231294, ENSG00000231304, ENSG00000231467, ENSG00000231471, ENSG00000231513, ENSG00000231529, ENSG00000231544, ENSG00000231584,
ENSG00000231703, ENSG00000231747, ENSG00000231770, ENSG00000231793, ENSG00000231799, ENSG00000231808, ENSG00000231840, ENSG00000231856, ENSG00000231909, ENSG00000231920, ENSG00000231988, ENSG00000232022, ENSG00000232065, ENSG00000232098, ENSG00000232104, ENSG00000232202, ENSG00000232298, ENSG00000232480, ENSG00000232504, ENSG00000232725, ENSG00000232788, ENSG00000232874, ENSG00000232909, ENSG00000232912, ENSG00000233058,
ENSG00000233099, ENSG00000233170, ENSG00000233203, ENSG00000233236, ENSG00000233246, ENSG00000233259, ENSG00000233396, ENSG00000233437, ENSG00000233438, ENSG00000233487, ENSG00000233509, ENSG00000233528, ENSG00000233529, ENSG00000233547, ENSG00000233626, ENSG00000233780, ENSG00000233797, ENSG00000233806, ENSG00000233825, ENSG00000233937, ENSG00000234036, ENSG00000234062, ENSG00000234174, ENSG00000234193, ENSG00000234233,
ENSG00000234262, ENSG00000234279, ENSG00000234336, ENSG00000234350, ENSG00000234494, ENSG00000234518, ENSG00000234535, ENSG00000234556, ENSG00000234629, ENSG00000234663, ENSG00000234678, ENSG00000234967, ENSG00000235010, ENSG00000235035, ENSG00000235084, ENSG00000235088, ENSG00000235151, ENSG00000235181, ENSG00000235189, ENSG00000235214, ENSG00000235237, ENSG00000235354, ENSG00000235361, ENSG00000235685, ENSG00000235790,
ENSG00000235910, ENSG00000235944, ENSG00000235945, ENSG00000235988, ENSG00000236008, ENSG00000236021, ENSG00000236056, ENSG00000236153, ENSG00000236200, ENSG00000236255, ENSG00000236269, ENSG00000236318, ENSG00000236352, ENSG00000236514, ENSG00000236519, ENSG00000236527, ENSG00000236591, ENSG00000236617, ENSG00000236658, ENSG00000236751, ENSG00000236848, ENSG00000236869, ENSG00000236930, ENSG00000237021, ENSG00000237054,
ENSG00000237092, ENSG00000237137, ENSG00000237193, ENSG00000237265, ENSG00000237276, ENSG00000237298, ENSG00000237301, ENSG00000237352, ENSG00000237436, ENSG00000237494, ENSG00000237525, ENSG00000237553, ENSG00000237590, ENSG00000237637, ENSG00000237643, ENSG00000237646, ENSG00000237753, ENSG00000237775, ENSG00000237786, ENSG00000237797, ENSG00000237854, ENSG00000237864, ENSG00000237945, ENSG00000237947, ENSG00000237980,
ENSG00000238018, ENSG00000238058, ENSG00000238063, ENSG00000238132, ENSG00000238141, ENSG00000238166, ENSG00000238199, ENSG00000238221, ENSG00000238266, ENSG00000238279, ENSG00000238287, ENSG00000238290, ENSG00000238344, ENSG00000239280, ENSG00000239523, ENSG00000239793, ENSG00000239899, ENSG00000239944, ENSG00000239969, ENSG00000239985, ENSG00000239995, ENSG00000240050, ENSG00000240063, ENSG00000240132, ENSG00000240180,
ENSG00000240429, ENSG00000240875, ENSG00000241146, ENSG00000241228, ENSG00000241721, ENSG00000242073, ENSG00000242308, ENSG00000242337, ENSG00000242507, ENSG00000243024, ENSG00000243193, ENSG00000243243, ENSG00000243280, ENSG00000243349, ENSG00000243479, ENSG00000243501, ENSG00000243680, ENSG00000244036, ENSG00000244153, ENSG00000244167, ENSG00000244239, ENSG00000244255, ENSG00000244300, ENSG00000244513, ENSG00000244560,
ENSG00000244573, ENSG00000244619, ENSG00000244627, ENSG00000244649, ENSG00000244879, ENSG00000245059, ENSG00000245112, ENSG00000245261, ENSG00000245281, ENSG00000245322, ENSG00000245468, ENSG00000245526, ENSG00000245552, ENSG00000245694, ENSG00000245750, ENSG00000245904, ENSG00000245910, ENSG00000245958, ENSG00000246250, ENSG00000246263, ENSG00000246560, ENSG00000246877, ENSG00000246982, ENSG00000247199, ENSG00000247324,
ENSG00000247699, ENSG00000247844, ENSG00000248050, ENSG00000248101, ENSG00000248249, ENSG00000248275, ENSG00000248278, ENSG00000248290, ENSG00000248461, ENSG00000248503, ENSG00000248537, ENSG00000248587, ENSG00000248668, ENSG00000248693, ENSG00000248884, ENSG00000248925, ENSG00000248993, ENSG00000248996, ENSG00000249069, ENSG00000249112, ENSG00000249116, ENSG00000249141, ENSG00000249240, ENSG00000249249, ENSG00000249262,
ENSG00000249307, ENSG00000249345, ENSG00000249372, ENSG00000249406, ENSG00000249472, ENSG00000249494, ENSG00000249540, ENSG00000249572, ENSG00000249590, ENSG00000249650, ENSG00000249661, ENSG00000249673, ENSG00000249679, ENSG00000249738, ENSG00000249741, ENSG00000249819, ENSG00000249846, ENSG00000249881, ENSG00000249996, ENSG00000250061, ENSG00000250129, ENSG00000250159, ENSG00000250222, ENSG00000250264, ENSG00000250299,
ENSG00000250313, ENSG00000250330, ENSG00000250362, ENSG00000250522, ENSG00000250535, ENSG00000250562, ENSG00000250600, ENSG00000250634, ENSG00000250636, ENSG00000250644, ENSG00000250654, ENSG00000250678, ENSG00000250698, ENSG00000250762, ENSG00000250770, ENSG00000250900, ENSG00000250910, ENSG00000250938, ENSG00000251003, ENSG00000251079, ENSG00000251131, ENSG00000251151, ENSG00000251161, ENSG00000251298, ENSG00000251301,
ENSG00000251317, ENSG00000251378, ENSG00000251396, ENSG00000251445, ENSG00000251513, ENSG00000251535, ENSG00000251537, ENSG00000251569, ENSG00000251604, ENSG00000251685, ENSG00000252192, ENSG00000252211, ENSG00000252408, ENSG00000252804, ENSG00000252839, ENSG00000253120, ENSG00000253133, ENSG00000253172, ENSG00000253196, ENSG00000253227, ENSG00000253234, ENSG00000253257, ENSG00000253269, ENSG00000253320, ENSG00000253330,
ENSG00000253364, ENSG00000253390, ENSG00000253394, ENSG00000253428, ENSG00000253543, ENSG00000253549, ENSG00000253552, ENSG00000253582, ENSG00000253603, ENSG00000253618, ENSG00000253633, ENSG00000253669, ENSG00000253695, ENSG00000253720, ENSG00000253852, ENSG00000253882, ENSG00000253981, ENSG00000254027, ENSG00000254067, ENSG00000254363, ENSG00000254427, ENSG00000254450, ENSG00000254483, ENSG00000254497, ENSG00000254518,
ENSG00000254554, ENSG00000254610, ENSG00000254638, ENSG00000254678, ENSG00000254680, ENSG00000254692, ENSG00000254699, ENSG00000254732, ENSG00000254762, ENSG00000254779, ENSG00000254780, ENSG00000254791, ENSG00000254854, ENSG00000254860, ENSG00000254893, ENSG00000254929, ENSG00000254966, ENSG00000254973, ENSG00000254979, ENSG00000255007, ENSG00000255045, ENSG00000255054, ENSG00000255073, ENSG00000255104, ENSG00000255121
